Organism: Homo sapiens
Source: Rat Genome Database disease ontology annotations
Evidence codes: IAGP association of genotype and phenotype

Genes annotated directly (4):
- DPYD (dihydropyrimidine dehydrogenase): IAGP from ClinVar PMID:10071185
- NR5A1 (nuclear receptor subfamily 5 group A member 1): IAGP from ClinVar PMID:25741868
- PRMT7 (protein arginine methyltransferase 7): IAGP from ClinVar
- SNCB (synuclein beta): IAGP from ClinVar PMID:15365127

Further genes annotated to more specific terms (3):
- GNRH1 (gonadotropin releasing hormone 1)
- GNRHR (gonadotropin releasing hormone receptor)
- LHB (luteinizing hormone subunit beta)

Disease: eunuchism
A hypogonadism that is characterized by the lack of mature male germ cells and testicular hormones.
Identifier: DOID:5003
Synonyms: eunuchoidism; male hypogonadism
Parent terms: is a hypogonadism
Child terms with annotated genes: hypogonadotropic hypogonadism 12 with or without anosmia (2); hypogonadotropic hypogonadism 23 with or without anosmia (1)
